Organism: Homo sapiens
Source: Enrichr library PhenGenI Association 2021
Set type: genes mapped to variants associated with a trait
Resource: https://www.ncbi.nlm.nih.gov/gap/phegeni

Genes (24):
CLU, PKP1, GULOP, RPS27P21, TNFRSF21, FAM174A, RAD23BP3, USP25, SSR1P1, RAN, LOC101927284, ADRA1D, SMOX, CALCOCO1, PLEKHG1, ANO2, KCNA3, MRPS36P5, ST8SIA4, NRBF2P3, SDK2, GRM7, ADGRD1, LINC01500

Gene list: Panic Disorder
